# BRSK1 (BR serine/threonine kinase 1)

Organism: Homo sapiens
Source: KEA3, STRING library
Content: functional partners from STRING

Associated proteins (1443):
A1BG-AS1, AARS1, AARS2, ABCA1, ABCA10, ABCA12, ABCA13, ABCA2, ABCA3, ABCA4, ABCA5, ABCA6, ABCA7, ABCA8, ABCA9, ABCC8, ABCG1, ABCG2, ABCG4, ABCG5, ABCG8, ABHD8, ABI2, ABLIM2, ACAP3,
ACHE, ACTA1, ACTA2, ACTB, ACTC1, ACTG1, ACTG2, ACTL6B, ACVR1, ACVR1B, ADAM11, ADAM22, ADAMTS19, ADAMTSL1, ADAMTSL3, ADCY1, ADCY10, ADCY5, ADCY8, ADCYAP1R1, ADIPOR1, ADORA1, AGAP2, AIF1L, AK5,
AKTIP, ALDH3A1, ALDH3A2, ALDH3B1, ALDH3B2, ALDH4A1, ALDH7A1, ALK, AMER2, AMHR2, AMPD2, AMPH, ANK1, ANK2, ANK3, ANKRD13B, ANKRD24, ANKRD34A, ANKRD65, ANKS1B, ANO3, AP3B2, AP3M2, APBA1, APBA2,
APBB1, APC2, APLP1, APOL6, APP, AQP4, ARFGEF3, ARHGAP23, ARHGAP27, ARHGAP33, ARHGAP39, ARHGAP42, ARHGEF10, ARHGEF10L, ARHGEF11, ARHGEF12, ARHGEF17, ARHGEF2, ARHGEF25, ARHGEF4, ARHGEF7, ARID2, ARID3A, ARID3B, ARID3C,
ARID4A, ARID4B, ARID5A, ARID5B, ARL8A, ARMCX2, ARPP21, ASF1A, ASF1B, ASIC1, ASIC2, ASIC3, ASPHD1, ASPHD2, ASPNAT, ASTN1, ATIC, ATP1A3, ATP1B2, ATP2B2, ATP2B3, ATP6V1G2, ATP8A2, ATXN7, ATXN7L1,
ATXN7L2, B3GAT1, B4GALNT1, B4GALNT4, BAALC, BARHL1, BARHL2, BASP1, BBS9, BCAN, BCAR1, BDNF, BEGAIN, BLCAP, BMP15, BRCA1, BRF1, BRINP1, BRINP2, BRK1, BRSK2, BRWD1, BRWD3, BSN, BUB1B-PAK6,
C1QL1, C1QL2, C1QTNF4, C2CD4C, CA10, CA11, CAB39, CABP1, CABP7, CACNA1A, CACNA1B, CACNA1C, CACNA1D, CACNA1E, CACNA1F, CACNA1G, CACNA1I, CACNA1S, CACNA2D1, CACNA2D2, CACNA2D3, CACNB1, CACNB4, CACNG3, CACNG7,
CAD, CADM2, CADM3, CADM4, CALB1, CALB2, CALM1, CALM2, CALM3, CALN1, CALY, CAMK1, CAMK1D, CAMK1G, CAMK2A, CAMK2B, CAMK2N2, CAMK4, CAMKK1, CAMKK2, CAMKV, CAMTA1, CAMTA2, CAP2, CARNS1,
CARS1, CARTPT, CASKIN1, CBLN1, CBLN3, CBLN4, CCDC136, CCDC177, CCDC184, CCDC42, CCDC57, CCK, CCNA1, CCNA2, CCNB1, CCNB2, CCNB3, CCNE1, CCNE2, CCNF, CCNG1, CCNG2, CCNI, CCNI2, CCNJL,
CCNO, CCNP, CDC14A, CDC14B, CDC20, CDC20B, CDC23, CDC25A, CDC25B, CDC25C, CDC42, CDH20, CDH22, CDK1, CDK14, CDK15, CDK16, CDK17, CDK18, CDK2, CDK3, CDK4, CDK5R1, CDK5R2, CDK6,
CDKN3, CDR2, CELF3, CELF5, CELSR2, CELSR3, CEND1, CENPW, CERS1, CFAP44, CFAP47, CFL1, CHD5, CHEK1, CHEK2, CHGA, CHGB, CHN1, CHN2, CHP1, CHP2, CHRM1, CHRNA4, CHRNB2, CHST1,
CIB1, CIB4, CLEC2L, CLINT1, CLIP2, CLIP3, CLIP4, CLK1, CLK2, CLK3, CLK4, CLSTN3, CLVS2, CMTM5, CNIH2, CNIH3, CNNM1, CNTFR, CNTN1, CNTN2, CNTNAP1, CNTNAP4, COL11A2, COP1, COQ4,
COQ8A, CORO1A, CORO1B, CORO1C, CORO2A, CORO2B, CORO6, CPEB1, CPEB4, CPLX1, CPLX2, CPLX3, CPNE6, CPNE9, CREBZF, CRHR1, CRMP1, CRTAC1, CRTC1, CSDC2, CSMD3, CSNK2B, CSPG5, CTNNA2, CTNNA3,
CTNND2, CTXN1, CTXN2, CTXN3, DAAM1, DAAM2, DAB2IP, DCLK1, DCLK2, DDN, DGKA, DGKI, DHRS4, DHRS4L2, DIAPH2, DICER1, DIRAS1, DIRAS2, DISP2, DISP3, DIXDC1, DKK3, DLG2, DLG4, DLGAP1,
DLGAP2, DLGAP3, DMC1, DMWD, DNAI4, DNAJC6, DNER, DNM1, DNM1L, DNM2, DNM3, DNMBP, DOCK3, DOCK7, DOHH, DPYSL2, DPYSL4, DRD1, DRGX, DROSHA, DRP2, DSCAML1, DSCC1, DTX3, DUSP1,
DUSP15, DUSP22, DUSP23, DUSP26, DUSP29, DUSP8, DUSP9, DYNC1I1, DYRK1A, DYRK1B, DYRK2, DYRK3, DYRK4, EBF4, ECI1, ECT2L, EDIL3, EEF1A2, EEF1B2, EEF1D, EEF1E1, EEF1G, EFCAB8, EFNB3, EHHADH,
EIF2B4, EIF2B5, ELAPOR2, ELAVL3, ELAVL4, ELFN2, ELK1, ELK4, EML1, EML2, EML3, EML4, EML5, EML6, EMX1, ENHO, ENO2, ENTREP2, EPHA5, EPHA6, EPHA8, EPHB1, EPN1, ERC2, ESYT1,
EVI5L, EVL, EXTL1, FAIM2, FAM131B, FAM131C, FAM163B, FAM171A2, FAM20A, FAM219A, FAM43B, FBLL1, FBN2, FBXL16, FBXL19, FBXO16, FBXO2, FBXO24, FBXO41, FBXW10, FBXW10B, FBXW2, FBXW7, FBXW8, FBXW9,
FCHO1, FCHO2, FEZ1, FGF1, FGF14, FGF17, FGFR3, FHDC1, FKBPL, FMN1, FMN2, FMNL1, FMR1, FNDC4, FNDC5, FRMPD2, FRMPD4, FRRS1L, FSHB, FSTL5, FXYD7, FZR1, GAA, GABBR1, GABRA1,
GABRA3, GABRA5, GABRA6, GABRB1, GABRB2, GABRD, GABRG1, GABRG2, GAD1, GAD2, GAK, GAL3ST3, GALK1, GALK2, GALNT13, GALNT9, GAP43, GAS7, GDAP1, GDAP1L1, GDF1, GDI1, GFAP, GGA1, GGT7,
GIGYF1, GJC2, GLDN, GLRB, GNA11, GNAI1, GNAI2, GNAI3, GNAL, GNAO1, GNAS, GNAT1, GNAT2, GNAT3, GNAZ, GNB1, GNB1L, GNB2, GNB3, GNB4, GNB5, GNG10, GNG13, GNG3, GNRH1,
GOLGA2, GOLGA7B, GPI, GPR158, GPR162, GPR37, GPR6, GPR62, GPRASP1, GPRIN1, GPSM1, GRIA1, GRIA2, GRID2IP, GRIK3, GRIK4, GRIK5, GRIN1, GRIN2C, GRM1, GRM3, GRM4, GRM5, GRTP1, GSK3A,
GSK3B, GSTT2B, GSTZ1, GUCY1A2, HADHA, HAPLN2, HAPLN4, HARS2, HCN2, HDAC11, HELQ, HEPN1, HFM1, HHATL, HIPK1, HIPK2, HIPK3, HIPK4, HIRA, HK3, HNRNPF, HNRNPH1, HPCA, HPCAL4, HRAS,
HRH3, HS3ST4, HSPA12A, HSPBP1, HTR1A, HTR5A, HUNK, ICAM5, IFT122, IFT80, IGLON5, IGSF21, IGSF9B, IL17D, ILKAP, IMMP2L, INA, INAVA, INF2, INPP5J, IP6K1, IP6K2, IP6K3, IPMK, IQGAP1,
IQGAP2, IQGAP3, IQSEC2, IQSEC3, ITPKA, JAKMIP3, JPH3, JPH4, KAZN, KCNA1, KCNA2, KCNC1, KCNC3, KCND2, KCNF1, KCNH1, KCNH3, KCNIP1, KCNIP2, KCNIP3, KCNIP4, KCNJ10, KCNJ4, KCNJ9, KCNK1,
KCNK12, KCNK18, KCNK4, KCNK9, KCNMA1, KCNQ2, KCNQ3, KCNS1, KCNS2, KCNT1, KCTD16, KCTD17, KCTD8, KIAA1549L, KIF13A, KIF13B, KIF1A, KIF1B, KIF3C, KIF5A, KIF5C, KIFC2, KLC2, KLHL2, KLHL3,
KMT5C, KNDC1, KRAS, L1CAM, LAMC1, LAMP5, LCN8, LCNL1, LGI3, LGI4, LHCGR, LHFPL4, LIN28B, LINC02881, LINGO1, LIPT1, LMF1, LMTK1, LMTK3, LPCAT2, LRFN2, LRFN5, LRRC3B, LRRC4B, LRRC73,
LRRK2, LRRTM1, LRRTM3, LRTM2, LY6H, LYNX1, MADD, MAG, MAGEE1, MAGEE2, MAGI3, MAP1A, MAP1B, MAP1LC3A, MAP2, MAP3K10, MAP3K8, MAP4, MAP6, MAP6D1, MAPK1, MAPK10, MAPK11, MAPK12, MAPK13,
MAPK14, MAPK15, MAPK3, MAPK4, MAPK6, MAPK7, MAPK8IP1, MAPK8IP2, MAPK8IP3, MAPRE3, MAPT, MARCHF11, MARCHF4, MARK1, MARK2, MARK3, MARK4, MARS1, MAST1, MAT1A, MCHR1, MCM8, MCM9, MDGA1, MEF2C,
MEF2D, MEGF10, MEGF11, MELK, MFN1, MFN2, MGAT5B, MICOS10, MKNK1, MKRN2, MLF2, MMD2, MOB1A, MOB1B, MOB2, MOB3A, MOB3B, MOB3C, MOBP, MOCS1, MOG, MPDZ, MPP2, MPPED1, MRPL44,
MSH5, MT3, MTCL1, MTSS2, MX1, MX2, MYCBP2, MYH1, MYH10, MYH11, MYH3, MYH4, MYH6, MYH7, MYH7B, MYH8, MYH9, MYL10, MYL11, MYL12A, MYL12B, MYL2, MYL5, MYL7, MYL9,
MYO16, MYO1A, MYO1B, MYO1C, MYO1D, MYO1G, MYO1H, MYO5A, MYO5B, MYO5C, MYO9A, MYO9B, MYRF, MYT1, NAB1, NACAD, NAP1L1, NAP1L2, NAP1L3, NAP1L4, NAP1L5, NAP1L6P, NAPB, NAT10, NCAM2,
NCAN, NCDN, NCF1, NCF2, NCF4, NCS1, NDRG4, NECAB2, NEDD1, NEDD9, NEFL, NEFM, NEK1, NELL1, NELL2, NEU3, NEUROD6, NFYB, NGB, NGEF, NIM1K, NKAIN2, NLGN2, NLGN3, NLRP11,
NLRP5, NME7, NMNAT2, NNAT, NOBOX, NOS1AP, NOXA1, NPBWR2, NPTX1, NPTXR, NRG3, NRGN, NRXN1, NRXN2, NRXN3, NSMF, NTM, NTRK2, NTRK3, NTSR2, NUAK1, NUAK2, NUDC, NUDCD2, NUDCD3,
NWD1, NWD2, NXPH1, NXPH3, NYAP1, OGDHL, OLA1, OLFM1, OLFM2, OLFM3, OLFML1, OLIG1, OLIG2, OPA1, OPALIN, OPCML, OTUD7A, PABPC1L2B, PABPN1, PABPN1L, PACSIN1, PAK1, PAK2, PAK3, PAK4,
PAK5, PANX2, PAQR6, PARD3B, PASK, PATJ, PCDH8, PCDHA6, PCDHGC4, PCDHGC5, PCLO, PCMTD1, PCMTD2, PCP4L1, PCSK1, PCSK1N, PCSK2, PDE2A, PDE4A, PDIA2, PDP1, PDP2, PDZD4, PEX5L, PHACTR1,
PHACTR2, PHACTR3, PHACTR4, PHF21A, PHIP, PHYHIP, PIANP, PIM1, PIM2, PIM3, PKMYT1, PLCH2, PLEKHB1, PLEKHG5, PLK1, PLK2, PLK3, PLK4, PLK5, PLP1, PLXNB3, PMP2, PNCK, PNISR, PNMA2,
PNMA3, PNMA6A, PNMA8B, PODXL2, POLG, POLR2I, POTEE, POTEF, POTEI, POTEJ, POU3F2, POU3F3, POU3F4, PP2D1, PPEF1, PPEF2, PPFIA1, PPFIA2, PPFIA3, PPFIA4, PPIP5K1, PPIP5K2, PPM1A, PPM1B, PPM1D,
PPM1E, PPM1F, PPM1G, PPM1K, PPM1L, PPM1N, PPP1CA, PPP1CB, PPP1CC, PPP1R12A, PPP1R12B, PPP1R12C, PPP1R16B, PPP1R18, PPP1R9A, PPP1R9B, PPP2CA, PPP2CB, PPP2R2B, PPP2R2C, PPP2R5B, PPP3CA, PPP3CB, PPP3CC, PPP3R1,
PPP3R2, PPP4C, PPP5C, PPP5D1P, PPP6C, PPTC7, PRIM1, PRKAA1, PRKAA2, PRKAB1, PRKAB2, PRKACA, PRKACB, PRKACG, PRKAG1, PRKAG2, PRKAG3, PRKAR1B, PRKAR2B, PRKCG, PRKCZ, PRKX, PRL, PRMT5, PRP4K,
PRR18, PRR35, PRRT1, PRRT2, PSD, PSD2, PSTPIP1, PSTPIP2, PTEN, PTPDC1, PTPN1, PTPN12, PTPN18, PTPN2, PTPN20, PTPN22, PTPN23, PTPN5, PTPN7, PTPRD, PTPRG, PTPRH, PTPRN, PTPRN2, PTPRQ,
PTPRR, PTPRS, PTPRT, PTPRZ1, PVALB, RAB3A, RAB3B, RAB3C, RAB3D, RAB6B, RABGAP1, RABGAP1L, RAC1, RAC2, RAC3, RADIL, RALGPS1, RALGPS2, RAP1GAP, RAPGEF1, RAPGEF4, RASD2, RASGEF1B, RASGEF1C, RASGRF1,
RASGRF2, RASGRP1, RASGRP2, RASGRP3, RASGRP4, RASIP1, RBFOX1, RBM12, RBM12B, RBM19, RBM43, RCC2, REEP2, RESP18, RET, RFPL1, RGS11, RGS4, RGS7, RGS7BP, RGS8, RHBDL1, RHBDL2, RHBDL3, RHOB,
RHOBTB2, RHOU, RIMBP2, RIMS1, RIMS2, RIMS3, RIMS4, RIPK4, RIPPLY2, RIT2, RNASE10, RNASEL, RND2, RNF112, RNF208, RNF39, RNPS1, ROBO2, RPH3A, RPRML, RPS6KA6, RPTOR, RRAS2, RSPO2, RTL5,
RTN1, RTN4R, RUNDC3A, RUSC2, SAMD14, SAMD3, SCAMP5, SCARF2, SCG2, SCG5, SCN2A, SCN2B, SCN4B, SCN8A, SCOC, SCRT1, SCRT2, SEMA6C, SENP8, SEPTIN1, SEPTIN10, SEPTIN11, SEPTIN12, SEPTIN14, SEPTIN2,
SEPTIN3, SEPTIN4, SEPTIN5, SEPTIN6, SEPTIN7, SEPTIN8, SEPTIN9, SERP2, SEZ6L, SEZ6L2, SFN, SGIP1, SGSM1, SGSM2, SGSM3, SH2D5, SH3D19, SH3GL2, SH3RF3, SHANK1, SHC2, SHC3, SHISA4, SHISA6, SHISA7,
SHTN1, SIK1, SIK2, SIK3, SIN3B, SKIC3, SLC12A5, SLC17A6, SLC17A7, SLC1A2, SLC22A17, SLC25A18, SLC26A10P, SLC2A10, SLC2A12, SLC2A13, SLC2A6, SLC2A8, SLC32A1, SLC39A12, SLC45A1, SLC4A10, SLC4A3, SLC6A1, SLC6A17,
SLC6A7, SLC6A8, SLC8A2, SLC9A5, SLIT1, SLITRK1, SLITRK3, SLITRK5, SMAD7, SMARCB1, SMIM17, SMIM43, SMOX, SMPD2, SNAP25, SNAP29, SNAP91, SNCB, SNIP1, SNPH, SNRK, SNTA1, SNTB1, SNX27, SOHLH1,
SORBS1, SORBS2, SORBS3, SORCS3, SOS1, SOS2, SOX10, SOX8, SPDYE4, SPEG, SPHKAP, SPNS2, SPOCK3, SPRN, SPTBN2, SPTBN4, SRCIN1, SRPK1, SRPK2, SRPK3, SRRM3, ST8SIA3, ST8SIA5, STK11, STK11IP,
STK24, STK25, STK26, STK3, STK4, STK40, STMN1, STMN2, STMN3, STMN4, STRADA, STRADB, STX1A, STX1B, STXBP1, STXBP5L, STYXL2, SULT4A1, SUN1, SUN2, SUN3, SV2A, SVOP, SYCE1, SYCP2L,
SYDE1, SYDE2, SYN1, SYN2, SYNDIG1, SYNE1, SYNE2, SYNGAP1, SYNGR1, SYNGR3, SYNJ1, SYNPR, SYP, SYT1, SYT11, SYT12, SYT13, SYT2, SYT3, SYT4, SYT6, SYT7, SYT9, TAB1, TAF5,
TAF5L, TAFA5, TAGLN3, TBC1D1, TBC1D10A, TBC1D10B, TBC1D10C, TBC1D12, TBC1D13, TBC1D14, TBC1D15, TBC1D16, TBC1D17, TBC1D2, TBC1D21, TBC1D24, TBC1D25, TBC1D26, TBC1D28, TBC1D29P, TBC1D2B, TBC1D3, TBC1D30, TBC1D3B, TBC1D3D,
TBC1D3F, TBC1D3G, TBC1D3H, TBC1D3K, TBC1D3L, TBC1D5, TBC1D8, TBC1D8B, TBC1D9, TBC1D9B, TBL1X, TBL1XR1, TBL2, TCEAL6, TEAD1, TEAD2, TEAD3, TEAD4, TEF, TEKT1, TEN1-CDK3, TEP1, TESC, TIAM1, TIAM2,
TMCC2, TMEFF1, TMEFF2, TMEM132E, TMEM150A, TMEM150B, TMEM151A, TMEM151B, TMEM178A, TMEM179, TMEM198, TMEM235, TMEM240, TMEM250, TMEM278, TMEM38B, TMEM51, TMEM59L, TNIK, TPPP, TRAF7, TRAFD1, TRIB1, TRIB2, TRIB3,
TRIM16L, TRIM17, TRIM67, TRIM9, TSC2, TSKS, TSPYL4, TSSK1B, TSSK2, TSSK3, TSSK4, TSSK6, TTBK1, TTC9B, TTLL11, TTLL7, TTYH2, TUB, TUBB2B, TUBB4A, TUBG1, TUBGCP2, TUBGCP3, TUBGCP4, TUBGCP5,
TUBGCP6, UBE2H, UBE2QL1, UIMC1, UNC13A, UNC13B, UNC13C, UNC5A, UNC79, UNCX, UPF1, USP46, USP6, USP6NL, VARS1, VAT1L, VGF, VSNL1, VSTM2A, VSTM2B, VSTM2L, VWA5B2, WASHC1, WDFY1, WDFY2,
WDHD1, WDR17, WDR18, WDR20, WDR33, WDR37, WDR38, WDR59, WDR77, WDR86, WDTC1, WEE1, WEE2, WSCD2, XKR7, YPEL4, YWHAB, YWHAE, YWHAG, YWHAH, YWHAQ, YWHAZ, ZBTB1, ZBTB46, ZBTB47,
ZCCHC12, ZDHHC22, ZFP36, ZFP36L1, ZFP36L2, ZFX, ZIC1, ZIC4, ZNF444, ZNF483, ZNF488, ZNF536, ZNF546, ZNF622, ZNF653, ZNF780A, ZNF780B, ZNF853
